Organism: Danio rerio
Source: ZFIN single-gene phenotypes, by affected structure or process
Aspect: biological process

Genes whose perturbation gives this phenotype (1):
- dnmt1 (DNA methyltransferase 1): (disrupted) dnmt1<t25501/t25501> ZDB-PUB-200626-19

Phenotype: B cell differentiation
The process in which a precursor cell type acquires the specialized features of a B cell. A B cell is a lymphocyte of B lineage with the phenotype CD19-positive and capable of B cell mediated immunity.
Identifier: GO:0030183
Synonyms: B lymphocyte differentiation; B-cell differentiation; B-lymphocyte differentiation
Parent terms: is a lymphocyte differentiation; is a B cell activation
